disulfiram BOSS
Homo sapiens, Enrichr library DSigDB

Set type: genes related to a drug: targets, kinase assay hits, perturbation signatures and literature links
Resource: http://tanlab.ucdenver.edu/DSigDB/DSigDBv1.0/

Genes (61):
ABCB1 ABHD5 ADRB2 AGTR1 AHR AKR1B1 ALDH1A1 ALDH1B1 APLNR APP AR ATAD5 CBFB CBR3 CBX1 CCR6 CFTR CHRM1 CLLS2 CXCR6 CYGB CYP19A1 CYP1A2 CYP2C19 CYP2C8
CYP2C9 CYP3A4 EHMT2 GFER GLS GMNN HPGD HSD17B10 HSP90AA1 HSPB1 IL1B KDM4A MPHOSPH8 MTOR NFE2L2 NFKB1 NLRP1 NOD1 NR1I2 NR2E3 PHOSPHO1 PLIN1 PLIN5 PLK1 PPARD
PPARG PRMT1 PTGER2 RGS4 RUNX1 SMARCA2 STK33 TAAR1 TDP1 THPO VDR
